Neonatal Alloimmune Thrombocytopenia
Homo sapiens, DisGeNET, curated associations

UMLS: C3853779
Class: Disease or Syndrome

Associated genes (6):
- ITGB3 (integrin subunit beta 3): score 0.77; CTD, GENOMICS_ENGLAND, ORPHANET; 3 papers
- ITGA2B (integrin subunit alpha 2b): score 0.42; ORPHANET; 0 papers
- GP1BA (glycoprotein Ib platelet subunit alpha): score 0.40; ORPHANET; 0 papers
- GP1BB (glycoprotein Ib platelet subunit beta): score 0.40; ORPHANET; 0 papers
- ITGA2 (integrin subunit alpha 2): score 0.40; ORPHANET; 0 papers
- CD109 (CD109 molecule): score 0.40; ORPHANET; 0 papers
